Relations of Homo sapiens FER in curated interaction databases, through Pathway Commons

FER interacts with ABI1 (IntAct) [PMID 20598684]; AIP (IntAct/BioGRID) [PMID 32707033]; ARC (IntAct/BioGRID) [PMID 28514442, 33961781]; ARHGAP21 (BioGRID) [PMID 36736316]; ARHGAP23 (BioGRID) [PMID 36736316]; CALM1 (HPRD) [PMID 10411641]; CALM2 (HPRD) [PMID 10411641]; CALM3 (HPRD) [PMID 10411641]; CBL (BioGRID) [PMID 36470425]; CBX4 (IntAct) [PMID 21282530]; CDC37 (IntAct/BioGRID) [PMID 25036637, 32707033, 33961781]; CDH1 (BioGRID) [PMID 12640114]; CEP55 (BioGRID) [PMID 36736316]; CRK (IntAct/BioGRID) [PMID 25814554]; CTNNB1 (BioGRID/HPRD) [PMID 12640114]; CTNND1 (HPRD) [PMID 12640114]; CTTN (BioGRID/HPRD) [PMID 9722593, 35831314]; DNAI2 (BioGRID) [PMID 33961781]; DNAJC1 (BioGRID) [PMID 35831314]; DNM1 (BioGRID) [PMID 9722593]; DNM2 (BioGRID) [PMID 9722593]; DNM3 (BioGRID) [PMID 9722593]; DVL2 (BioGRID) [PMID 34299191]; EGFR (BioGRID/HPRD) [PMID 7623846, 18271526]; ERBB2 (IntAct/BioGRID) [PMID 16273093, 22973453].
FER interacts with ERBB3 (IntAct/BioGRID) [PMID 16273093, 22973453]; FKBP5 (BioGRID) [PMID 33961781]; FYB1 (IntAct) [PMID 22074159]; H2BC21 (IntAct/BioGRID) [PMID 30021884]; HSP90AA1 (IntAct/BioGRID) [PMID 22939624, 32707033]; HSP90AB1 (IntAct/BioGRID) [PMID 22939624, 32707033]; IRS1 (HPRD) [PMID 11006284]; JAK1 (HPRD) [PMID 12738762]; JUP (HPRD) [PMID 14517306]; KCTD4 (IntAct/BioGRID) [PMID 25814554]; LIMA1 (IntAct/BioGRID) [PMID 26496610]; NSF (IntAct) [PMID 15322554]; NXF1 (BioGRID) [PMID 22658674]; PIK3R1 (IntAct/BioGRID) [PMID 25814554]; PIK3R3 (IntAct/BioGRID) [PMID 25814554]; PKM (IntAct) [PMID 24606918]; PPP1R7 (IntAct/BioGRID) [PMID 25814554]; PRKN (BioGRID) [PMID 35256949]; PTK2 (BioGRID) [PMID 35831314]; STAT3 (HPRD) [PMID 10878010]; STAU1 (BioGRID) [PMID 36232890]; TIPARP (BioGRID) [PMID 35439318]; TMF1 (BioGRID/HPRD) [PMID 9742951]; TRIM55 (IntAct) [PMID 31391242]; TRIM63 (IntAct) [PMID 31391242].
FER interacts with TRIM67 (BioGRID) [PMID 36215168]; YWHAB (HPRD) [PMID 15324660].
FER is in a complex with CTTN (CORUM) [PMID 19339212]; PTK2 (CORUM) [PMID 19339212].